Set: 16166195-TableS1a
Species: Homo sapiens
Database: Harmonizome dataset GeneSigDB Published Gene Signatures
Study: PMID:16166195
Link: http://genesigdb.org/genesigdb/signaturedetail.jsp?signatureId=16166195-TableS1a
Set type: PubMedID
Association: gene-PubMedID associations by PubMedID of publication reporting gene signature
Measurement: association by data aggregation

Genes (372):
AAGAB, ABCD3, ABHD4, ACKR3, ACSL6, ACSS1, ACTN3, ADAM10, ADAM9, AGFG2, AHCTF1, AKAP12, AKR1B10, ALDH6A1, AMHR2, ANK3, ANKH, ANKRD28, AP1M2, APPL2, AR, ARAP2, ARL4D, ARL8B, ARRDC4,
ART3, ASH1L, ATP13A2, ATP1B1, ATXN2, B4GALNT1, B4GALT6, BAG2, BASP1, BCL2L11, BLOC1S4, BPIFB2, BRAT1, BTBD10, BTNL10P, C9orf40, CA5B, CALM1, CAPN10, CARHSP1, CCDC70, CCDC71L, CCK, CCT3, CD302,
CDC73, CDH2, CDK5, CDKN2B, CDO1, CEP350, CERS5, CHD1, CHUK, CIAPIN1, CLDN11, CLSTN1, CLTB, CLU, CMTM6, CNOT7, CNTD1, COLGALT1, CORIN, COX7A1, CPEB3, CPPED1, CTSL, CXCR4, CYCS,
CYP26A1, CYP2S1, CYP7B1, CYTH2, CYTH3, CYTIP, DAPP1, DBNDD1, DDIT4, DERL3, DNAAF1, DNM3, DPYSL4, DRC4, DRD4, EBP, EEIG1, EEPD1, ELMO1, ELOVL2, EMB, EMC9, ENTPD5, EPPIN, EPS15,
EPYC, ESPN, ESYT3, ETNK1, FBXO21, FGFRL1, FKBP5, FLVCR2, FNDC3A, FUCA1, GADD45G, GALNT7, GAMT, GAR1, GAS7, GATA1, GCOM1, GM2A, GNAI1, GNAI2, GNPTAB, GOLGA4, GPD1, GPLD1, GPRC5B,
GPSM1, GPT2, GRAMD1A, GREM1, GSTA4, HELZ, HLA-A, HNRNPLL, HOPX, HSP90B1, HSPA1B, HSPA2, HSPA4L, HSPA5, HTATSF1, ICAM1, ID2, IL17RA, IMPA1, INPP5B, INSIG2, INTS13, IREB2, ITPA, IVD,
JADE1, JAM3, KCNK13, KCTD12, KDM4B, KLF9, KLHL27, KLHL36, KYAT3, LACTB, LAPTM4B, LDHB, LEMD2, LIFR, LIPG, LPAR3, LRATD1, LRPAP1, LRRC4, LRRC58, LRRC8C, LYPLAL1, MACF1, MACROH2A1, MAFB,
MAP1LC3B, MAP7, MAPK14, MAPK6, MAPK9, MCF2, MED19, MERTK, MFAP3, MGAT2, MICOS10, MICU1, MID1IP1, MIIP, MINDY3, MOB1B, MPEG1, MPHOSPH9, MPI, MRPL35, MRPS6, MTHFD2, MTM1, MTMR1, MTRR,
MXI1, MYH1, MYLK, MYO10, MYO5B, MYOZ2, N4BP2L1, NAF1, NAGS, NATD1, NDRG1, NFAT5, NFATC2IP, NFX1, NLK, NMD3, NOTCH1, NR0B1, NUDC, ODC1, OSBPL11, OSBPL5, OSGIN2, PAQR7, PCSK1N,
PDIK1L, PEX11A, PFKFB2, PFKFB3, PGAM5, PGAP2, PHACTR2, PI4K2B, PIM1, PIP5K1B, PJA1, PLA2G4B, PLA2G7, PLAT, PLEKHA7, PLP1, POLE3, PPT1, PRDX6, PRKRA, PRKX, PRR15, PSAT1, PTPRE, PTPRVP,
PTTG1IP, PVR, QKI, RAB11A, RAB20, RAB4A, RABGAP1L, RACGAP1, RALB, RB1, RC3H2, RHPN2, RIBC1, RMND1, RNF135, RSPH1, RUFY3, S100PBP, SAMD8, SBNO1, SCARB2, SEC22B, SEC61A1, SEPTIN6, SERPINA12,
SERPINA3, SERPINA5, SGK1, SH3BP5, SHBG, SIAH1, SIMC1, SLAIN1, SLAIN2, SLC11A2, SLC19A2, SLC22A4, SLC24A3, SLC25A10, SLC25A30, SLC25A45, SLC25A5, SLC25A53, SLC26A2, SLC2A1, SLC2A3, SLC31A1, SLC38A5, SLC41A2, SLC41A3,
SLC4A7, SLC7A4, SLC7A6, SLCO1A2, SMARCA1, SMOX, SMPX, SOAT1, SOS2, SPDL1, SPOCK2, SRPK2, ST3GAL6, ST8SIA2, STARD10, STK39, STX12, STX6, SUCLG1, SUN2, TAB3, TBC1D15, TBC1D8, TDRP, TEX13B,
TFB1M, TFRC, TGFB1, THBS1, TIMP2, TJP2, TM6SF1, TMEM135, TMEM144, TMEM184A, TMEM230, TMSB4X, TNFRSF1A, TNNT1, TOMM70, TOX4, TPD52L1, TPMT, TPX2, TRAPPC2, TRIM26, TSPAN17, TSPAN5, TUBA1A, TUBB3,
TWF1, UBQLN1, UFD1, UXS1, VAMP2, VDR, VPS18, VPS37A, VWA1, WASL, WDR77, WFDC1, WNK4, XPNPEP1, ZBTB18, ZCCHC18, ZDHHC12, ZFYVE21, ZNF280C, ZNF410, ZPBP, ZWILCH
